Gene list: Tonsil-L2-CD16-CD56+ NK
Species: Homo sapiens
Database: Enrichr library Azimuth 2023
Set type: marker genes of a cell type
Resource: https://azimuth.hubmapconsortium.org/

Genes (9):
GNLY, GZMK, ID2, IL18RAP, LINC00299, SH2D1B, SPTSSB, XCL1, XCL2
